Colon Colo-205 BTO:0000179 3h P003891-1
Homo sapiens, Enrichr library ProteomicsDB 2020

Set type: proteins with high abundance in a cell line or tissue by mass spectrometry
Resource: https://www.proteomicsdb.org/

Genes (206):
TMEM87A, MSI2, SACK1B, HKDC1, HMGB1, ALDH3A2, PLEK2, ENTPD5, CYP27A1, SORBS1, HSD17B11, TRERF1, FAAP100, TTC21B, DIAPH3, NUDT15, SREBF2, PABPC1, RFK, RMDN2, CDC25B, TBX3, GPAM, LMTK2, GPA33,
TECR, NUP205, LYST, NME1, HNRNPF, MACF1, CLEC11A, FBXL6, SLC67A1, BARD1, NAV2, EPC1, SDCBP2, DNAJC3, PRR15L, KRT6B, POLI, TUBB8, CBFA2T2, GPRC5A, FBXO11, TRAM2, BCOR, BCCIP, PBK,
RAB20, LARP6, EFNB2, SULT2B1, ARHGEF10L, IGF2, EIF3M, GABARAP, KRAS, UCKL1, TSC22D1, GLO1, YY1AP1, DDX49, SDC1, LAD1, PEDS1, RPS10, RBM47, ACAD9, DTX2, ATP11A, TMEM161B, AKR1C2, UGT8,
LETMD1, CSNK2A1, CLDN7, RBBP7, TNS4, RPS12, MYO5B, RNASEL, CALML3, CTSD, AKR7A3, ARHGAP39, SYPL1, EVI5, ATP5PF, NDEL1, GCLC, MYO15B, NDUFAF6, GDPGP1, KPNA4, ANKRD22, CDC42BPA, NDUFA1, MBOAT2,
TPT1, GTF2IRD1, SLC12A7, ALDH1A1, CNBP, NDUFAB1, CTSB, MTMR10, CKMT1B, FOXP4, PTCD1, SCYL3, LPCAT1, LRRC58, CASZ1, NCEH1, ITPA, HGD, SENP6, PLXNA2, ALYREF, RING1, GPX2, HSPA12A, B3GLCT,
EPB41L1, RSL24D1, AHDC1, SFR1, KDM6A, PLS1, ALDH3A1, DIABLO, MYO1A, ANO1, GMDS, ZBTB2, MAPK1IP1L, LATS1, HMGCS2, POF1B, UCHL3, LEPROTL1, PDCD6, TNRC6C, BSPRY, MBNL2, TM9SF2, TMEM41B, TST,
RGL2, ACP3, TBPL1, MST1R, TTC39B, SIK2, FRK, FCER1G, BAIAP2, REST, CLEC3B, HSPH1, HBS1L, DOHH, RPL7L1, EPHB2, ZBTB7A, ITGB4, KLK6, TNRC18, PHF21A, DNAJC15, ARL4C, TGM3, AKR1C3,
PHF12, ITGB8, CCNL2, AKR1D1, PUSL1, UGT1A6, SLC12A2, MUC13, S100P, LGALS3BP, TPPP3, ITGA6, TTLL12, RPL38, PHLDA1, STARD13, TPCN1, IGFBP4, EIF3K, YBX2, SNX14, RPS3A, RAB11A, ABCC3, MELK,
MGST3, STYXL2, ADAT1, USP40, RDH10, MACC1
